allantois development
Mus musculus, Gene Ontology annotations

The process whose specific outcome is the progression of an allantois over time, from its formation to the mature structure.

Identifier: GO:1905069
Parent terms: is a extraembryonic membrane development
Aspect: biological process
Evidence codes: IGI genetic interaction; IMP mutant phenotype

Genes annotated directly (4):
- Bmp5 (bone morphogenetic protein 5): involved in, IGI with Bmp7 PMID:10079236
- Bmp7 (bone morphogenetic protein 7): involved in, IGI with Bmp5 PMID:10079236
- Taf10 (TATA-box binding protein associated factor 10): involved in, IMP (occurs in embryo) PMID:28893950
- Tmed2 (transmembrane p24 trafficking protein 2): acts upstream of or within, IMP (occurs in allantois) PMID:30236446
